Organism: Macaca mulatta
Source: Gene Ontology annotations
Aspect: biological process
Evidence codes: IEA electronic annotation

Genes annotated directly (2):
- SIX1 (SIX homeobox 1): involved in, IEA
- SIX4 (SIX homeobox 4): involved in, IEA

GO term: olfactory placode formation
The formation of a thickening of the neural ectoderm in the head region of the vertebrate embryo which develops into the olfactory region of the nasal cavity.
Identifier: GO:0030910
Parent terms: is a ectodermal placode formation; part of nose development; part of olfactory placode morphogenesis
